Organism: Mus musculus
Source: miEAA, GO Annotations indirect mature

microRNAs (1):
- mmu-miR-205-5p

microRNA set: regulation of kidney size (GO:0035564)
